HOXC9 (homeobox C9)
Homo sapiens, ChEA3 tissue library, osteoblast

Content: genes co-expressed with the factor in samples of this tissue

Co-expressed genes (299):
HOXC5, HOXC4, SH3TC1, HOXC8, ICAM2, DUXAP8, EGFLAM, CCN6, HOXC6, HOXA1, RP11-496I2.5, HOXA7, ANKRD20A5P, APOL1, HLA-DPA1, DUXAP9, AL589743.1, HOXC10, ANKRD30BP1, CYP4F35P, KCNS1, SKAP2, DDO, NBEAP3, HOXA5,
LA16C-60H5.7, IBSP, ADAMTS16, RBM22P3, HOXA2, OSBPL3, RP11-834C11.12, ZNF365, KCNK15, IRX3, RP11-757O6.6, MTRNR2L4, COL10A1, HOXA3, HOXA6, HLA-DPB1, FST, DNM1P33, MROH1, SPAG17, HOXA9, HOXA4, KLHL3, TRPV2, TNFSF18,
RP11-803A13.1, RHOT1P1, ANKRD30B, CCL28, TBC1D2, FAM157A, KCP, ILDR2, NRN1, HOXD3, FGF7P1, SLC49A3, SPP1, C3orf80, SLC27A1, GTF2IP20, MCOLN3, VAC14, CD74, ITPR3, SEMA3C, RP11-146E13.5, ENOSF1, MTRNR2L2, NECTIN4,
NF1P4, ROS1, NBPF6, CARS2, RP11-34P13.15, FERD3L, MED15P6, MARVELD2, SH3BGR, GSAP, VDR, CD4, HLA-DRB1, GLB1L, FRMD7, BAIAP2L1, TRIM54, LCNL1, SPATA20, PTTG1IP, HLA-DRB5, CXADRP2, AC016582.2, SYT12, SLC2A3,
CTD-2287O16.1, PLA2G5, RP11-291L22.9, HCG4, HHIPL1, UPP1, RP11-206L10.2, SLC14A1, ACSS3, CPSF4, FBXL2, NLRP1, RP11-34P13.16, TMEM255B, POLM, CCDC158, C2, GOLM1, ARHGAP27, IQCJ, DOK1, ANKRD20A8P, HLA-DRB7, RP11-568K15.1, GLB1L3,
DCDC2, SNX18P26, HOXD8, GAS7, CTSZ, NFASC, HLA-DRB8, AMDHD2, RCN1P2, ISLR2, AC145212.2, LINC01347, SCN8A, HEXB, RP11-536C10.19, RIPK3, RHBDL2, CCN5, VIT, ALPK1, SCAND2P, CH507-42P11.8, EGR2, ENPP5, SPEF2,
F8, CCDC74A, FLVCR2, TBX15, RP11-536C10.10, LLNLF-176F2.1, LRP2BP, HLA-DRA, SRPK3, CD68, PPFIBP1, CD80, GGCX, PLEKHH2, RPS23P8, RPH3AL, MED15P7, CCDC89, RP1-200G19.1, HK2, AL355480.4, IFI30, ATF7IP2, RPL36AP6, MRPL49P2,
ZNF117, RP11-927P21.4, AMZ1, FAP, ZFYVE28, SGIP1, LBP, ABCC3, ZNF23, ZNF728, INA, GAS6, SREBF1, ZSCAN18, BEST1, ESR1, NF1P6, DCLK2, SLC25A37, ERV3-1, RPL12P21, AF111168.1, GBA1, BHLHE40, AC009477.7,
AC114755.4, IL16, NPAS1, RP11-411B10.5, BACE2, DMRTA2, SLC22A15, CPNE7, MED15P1, HGF, LLNLF-173C4.1, PPFIA4, UNC5C, USP9YP19, GTF2IP13, COMP, PARP3, SERPINE2, AC098614.2, BMP8B, SPRR2D, FAM111A, ARSG, MAFIP, FAM231D,
CHAD, PPP1R16A, TAMALIN, ETV1, DPP4, STARD5, PPP1R3B, HRK, SVIL, C5AR1, SIL1, ARHGEF3, CRYM, CXADRP3, ITGB2, CCDC188, ECM1, AC009336.19, ABCA7, CPED1, DPP7, IQSEC2, SRGAP1, SPTBN5, SALL4,
RFX8, TMEM234, VEGFB, TIMM8AP1, TNFRSF19, SYNE4, FLCN, MXRA5Y, NF1P11, TRIM66, FRG1GP, AC145212.1, BCO2, CENATAC, SFRP4, LHX9, CFAP99, MAPK10, KCNJ15, NINJ2, LFNG, SLC26A1, BANK1, RENBP, AOPEP,
NAGLU, AC108938.5, BMPER, RTKN2, NRXN2, GALNS, NEK11, ZNF727, AQP1, KRTAP1-5, VEGFC, SLC16A4, NAV3, FEM1AP2, RP11-96J15.2, C3orf18, TEKT4P2, CCDC68, RUFY1, ZNF493, AP5Z1, PIEZO1, CFI, RP11-366M4.15
